microRNA set: MMP24
Species: Homo sapiens
Database: miEAA, NPInter mature

microRNAs (2):
- hsa-miR-1256
- hsa-miR-24-2-5p
